LINC01747
Homo sapiens, Enrichr library lncHUB lncRNA Co-Expression

Set type: genes whose expression correlates most with the named gene across public RNA-seq samples
Resource: https://amp.pharm.mssm.edu/lnchub/

Genes (100):
ACVR1, AFAP1L2, APLP2, ARMCX2, ARMCX3, ATP13A4, BMAL1, CAV2, CPAMD8, CRYGN, CTSB, DAPK2, DOCK9, DRC11, DTX4, DUSP5, DUSP6, ECE1, ECRG4, ENG, ENTPD1, EPHA4, ESAM, FHOD1, FNDC1,
FRMD3, GABRB2, GJA4, HEG1, HHEX, HIRA, IFNA21, IGSF1, INHBB, INMT, ITGA9, JCAD, KCNJ16, KRTAP19-8, LCA5, LCN10, LCN12, LCN6, LINC02881, LMO3, LONRF2, LPAR5, LRP5L, MGAT4C, MSN,
NAB2, NHSL2, NID2, NKX2-1, NOD1, NPC2, PCDH12, PDE5A, PDLIM1, PLPP3, PLXND1, PNPLA5, PPP1R14C, PRDM1, PRMT8, PROS1, PTCHD4, PTPRM, RAPGEF3, RFTN1, RILPL2, RTL4, RXRG, SCARF1, SDC4,
SFTA3, SHE, SHROOM4, SLC17A5, SLC27A6, SNX1, SNX25, SNX5, SPRING1, ST3GAL5, TCERG1L, TCTN3, TG, TMEM243, TRHR, TRPC5, TSHR, UACA, VEGFC, VSTM4, WDR86, ZBED2, ZCCHC12, ZNF430, ZNF486
